Gene list: Phosphatidylinositol 3-/4-kinase, catalytic domain
Species: Saccharomyces cerevisiae
Database: YeastEnrichr library InterPro Domains 2019
Set type: genes whose proteins contain a domain or belong to a family

Genes (9):
LSB6 MEC1 PIK1 STT4 TEL1 TOR1 TOR2 TRA1 VPS34
